# maxilla alveolar process

Organism: Mus musculus
Source: Alliance of Genome Resources curated wild-type expression
Aspect: anatomical structure

Genes expressed here (1):
- Dmp1 (dentin matrix protein 1): (TS28, knock-in reporter) PMID:37036533

Identifier: EMAPA:36950
Parent terms: is a alveolar process; part of maxilla
